NAD+ kinase activity
Mus musculus, Gene Ontology annotations

Catalysis of the reaction: ATP + NAD+ = ADP + H+ + NADP+.

Identifier: GO:0003951
Synonyms: NAD kinase activity
Parent terms: is a kinase activity; is a phosphotransferase activity, alcohol group as acceptor
Aspect: molecular function
Evidence codes: IBA biological aspect of ancestor; IEA electronic annotation; IMP mutant phenotype; ISO sequence orthology; ISS sequence or structural similarity

Genes annotated directly (2):
- Nadk (NAD kinase): enables, IMP (part of NADP+ biosynthetic process) PMID:33928788; IMP (part of biosynthetic process) PMID:33928788; IEA; IBA; 2 more
- Nadk2 (NAD kinase 2, mitochondrial): enables, IMP (part of biosynthetic process; occurs in mitochondrial matrix) PMID:28923496; IEA; ISS; IBA; 1 more
